Organism: Homo sapiens
Source: Gene Ontology annotations
Aspect: biological process
Evidence codes: IEA electronic annotation

Genes annotated directly: involved in, IEA (9):
- CAD (carbamoyl-phosphate synthetase 2, aspartate transcarbamylase, and dihydroorotase)
- NME1 (NME/NM23 nucleoside diphosphate kinase 1)
- NME2 (NME/NM23 nucleoside diphosphate kinase 2)
- NME3 (NME/NM23 nucleoside diphosphate kinase 3)
- NME4 (NME/NM23 nucleoside diphosphate kinase 4)
- NME5 (NME/NM23 family member 5)
- NME6 (NME/NM23 nucleoside diphosphate kinase 6)
- NME7 (NME/NM23 family member 7)
- NME9 (NME/NM23 family member 9)

GO term: UTP biosynthetic process
The chemical reactions and pathways resulting in the formation of UTP, uridine (5'-)triphosphate.
Identifier: GO:0006228
Synonyms: UTP anabolism; UTP biosynthesis; UTP formation; UTP synthesis
Parent terms: is a nucleoside triphosphate biosynthetic process; is a pyrimidine ribonucleoside triphosphate biosynthetic process; is a pyrimidine ribonucleotide biosynthetic process; is a UTP metabolic process
